Organism: Homo sapiens
Source: miEAA, GO Annotations indirect mature

microRNAs (16):
- hsa-miR-126-3p
- hsa-miR-133b
- hsa-miR-139-5p
- hsa-miR-146a-3p
- hsa-miR-146a-5p
- hsa-miR-150-5p
- hsa-miR-204-5p
- hsa-miR-224-5p
- hsa-miR-26b-5p
- hsa-miR-335-5p
- hsa-miR-494-3p
- hsa-miR-494-5p
- hsa-miR-622
- hsa-miR-663a
- hsa-miR-9-3p
- hsa-miR-9-5p

microRNA set: positive regulation of macrophage migration inhibitory factor signaling pathway (GO:2000448)
